Organism: Macaca mulatta
Source: Gene Ontology annotations
Aspect: molecular function
Evidence codes: IEA electronic annotation

Genes annotated directly (2):
- KMT2A: enables, IEA
- DNMT3A: enables, IEA

GO term: protein-cysteine methyltransferase activity
Catalysis of the reaction: L-cysteinyl-[protein] + S-adenosyl-L-methionine = H+ + S-adenosyl-L-homocysteine + S-methyl-L-cysteinyl-[protein].
Identifier: GO:0106363
Synonyms: protein cysteine methylase activity; protein cysteine methyltransferase activity
Parent terms: is a S-methyltransferase activity; is a protein methyltransferase activity; is a S-adenosylmethionine-dependent methyltransferase activity
